Organism: Rattus norvegicus
Source: Gene Ontology annotations
Aspect: molecular function
Evidence codes: IBA biological aspect of ancestor; IEA electronic annotation; ISO sequence orthology; ISS sequence or structural similarity

Genes annotated directly (1):
- Coq4 (coenzyme Q4): enables, IEA; ISS; IBA; ISO

GO term: 4-hydroxy-3-methoxy-5-polyprenylbenzoate decarboxylase activity
Catalysis of the reaction: a 4-hydroxy-3-methoxy-5-(all-trans-polyprenyl)benzoate + H+ = a 2-methoxy-6-(all-trans-polyprenyl)phenol + CO2.
Identifier: GO:0120539
Parent terms: is a carboxy-lyase activity
